microRNA: hsa-miR-3176
Species: Homo sapiens
Database: DIANA-TarBase v9

Targets supported by CLASH (1):
RPS10

Targets supported by HITS-CLIP (38):
- AKAP9 (A-kinase anchoring protein 9)
- ANK3 (ankyrin 3)
- ARPC5 (actin related protein 2/3 complex subunit 5)
- BZW2 (basic leucine zipper and W2 domains 2)
- CAPRIN1 (cell cycle associated protein 1)
- CELSR3 (cadherin EGF LAG seven-pass G-type receptor 3)
- CNOT6 (CCR4-NOT transcription complex subunit 6)
- CNOT8 (CCR4-NOT transcription complex subunit 8)
- CPSF6 (cleavage and polyadenylation specific factor 6)
- DDX17 (DEAD-box helicase 17)
- DHX57 (DExH-box helicase 57)
- DNAJC13 (DnaJ heat shock protein family (Hsp40) member C13)
- DPY19L1 (dpy-19 like C-mannosyltransferase 1)
- DR1 (down-regulator of transcription 1)
- GNPTAB (N-acetylglucosamine-1-phosphate transferase subunits alpha and beta)
- HEXIM1 (HEXIM P-TEFb complex subunit 1)
- HIC2 (HIC ZBTB transcriptional repressor 2)
- IPO7 (importin 7)
- MARCKSL1 (MARCKS like 1)
- MATR3 (matrin 3)
- NAGK (N-acetylglucosamine kinase)
- NOMO2 (NODAL modulator 2)
- PDCD4 (programmed cell death 4)
- PITPNA (phosphatidylinositol transfer protein alpha)
- PPARA (peroxisome proliferator activated receptor alpha)
- PRPF8 (pre-mRNA processing factor 8)
- RAB5B (RAB5B, member RAS oncogene family)
- RBM14-RBM4 (RBM14-RBM4 readthrough)
- RPS6KA3 (ribosomal protein S6 kinase A3)
- SCN3A (sodium voltage-gated channel alpha subunit 3)
- SEPHS2 (selenophosphate synthetase 2)
- SET (SET nuclear proto-oncogene)
- SURF1 (SURF1 cytochrome c oxidase assembly factor)
- TIMM44 (translocase of inner mitochondrial membrane 44)
- TMEM131L (transmembrane 131 like)
- TRIM36 (tripartite motif containing 36)
- UBE2T (ubiquitin conjugating enzyme E2 T)
- ZZZ3 (zinc finger ZZ-type containing 3)

Targets supported by HITS-CLIP, PAR-CLIP (2):
MARF1 ZNF644

Targets supported by PAR-CLIP (43):
FBXW7, PRKACB, STIP1, UBE2D3, SLIRP, C5orf22, ZFAND5, CALR, SRRM2, SIAH1, JAG2, H2BC12L, STMN1, TIMM17A, COPS3, COX6A1, SF1, GNA13, IRF1, RCC2, EIF5A, KRAS, NFYC, RPL35A, DCAF7,
CSTF1, ATG16L1, LOC112694756, H2BC7, TRAF4, KCNC4, SYNRG, SCP2, EIF5AL1, SMIM13, ZMYND8, CDC23, BAZ2A, ZMAT3, TUFM, LDHA, NR2F6, RPL8
